# BL1005 (WAPAL)

Organism: Homo sapiens
Source: Harmonizome dataset NURSA Protein Complexes
Set type: protein complex
Association: protein-protein complex associations by identification of protein in complex recovered using IP-MS
Measurement: protein complex by immuno-precipitation followed by mass spectrometry

Genes (126):
ACTG1, ACTG2, ACTL6A, ALDOA, ANXA2, API5, APPL1, ARFGAP2, ATR, BANP, C4B, CCAR2, CCT2, CCT4, CCT8, CDC5L, CEP97, CNOT1, CNOT12, CNOT2, CNOT9, CPSF7, DDX17, DDX39A, DDX3Y,
DDX5, DGCR6, DSP, EEF1A1, EEF1A2, EIF3F, EIF4A3, ENO1, FLNA, GAPDH, GTF2I, GTF2IRD1, GTF3C5, HCFC1, HDAC1, HDLBP, HNRNPA2B1, HNRNPD, HNRNPM, HNRNPU, HSD17B4, HSP90AA1, HSP90AB1, HSPA1B, HSPA2,
HSPA5, HSPA6, HSPA8, HSPB1, KHSRP, KIF14, LAS1L, LDHA, LMNA, MAD1L1, MAGED2, MATR3, MKI67, MLH1, MSH2, MSH6, MTHFD1L, NDRG1, NONO, NPM1, NUMA1, NUP153, PARP1, PCBP1, PCBP2,
PCNA, PKM, POLR1C, PRDX1, PRPF31, PTBP1, PTBP2, RACGAP1, RAN, RANGAP1, RAVER1, RFC1, RFC2, RFC3, RFC4, RFC5, RPA1, RPL11, RPL8, RPRD2, RUVBL1, RUVBL2, SAR1A, SEPTIN9, SFN,
SFPQ, SIN3A, SMARCA4, SMARCB1, SNRNP200, TARDBP, TCOF1, TFG, TKT, TOP2A, TOP2B, TPI1, TPR, TRIP13, TUBA1C, TUBA3E, TUBB, TUBB2A, TUBB4B, TUBB6, U2AF1, VCP, WRNIP1, XPO4, YWHAB,
ZFC3H1
